Organism: Homo sapiens
Source: Probes & Drugs

Targets (4):
- ACE (angiotensin I converting enzyme): biochemical pActivity 6.7
- MME (membrane metalloendopeptidase): biochemical pActivity 7.89
- CPA1 (carboxypeptidase A1): biochemical pActivity 4.77
- ACE2 (angiotensin converting enzyme 2): biochemical pActivity 8.82

Compound: PD218357
